SUIT2_PANCREAS
Homo sapiens, Harmonizome dataset CCLE Cell Line Proteomics

Pancreatic Adenocarcinoma cell line (Cancer Cell Line Encyclopedia)

Link: https://depmap.org/portal/cell_line/SUIT2_PANCREAS
Set type: cell line
Association: gene-cell line associations by differential expression of genes across cell lines
Measurement: protein expression by mass spectrometry

Genes (323):
GALC, C6orf47, GET1, TK1, TSPYL1, S100A9, CYB561A3, ATF1, CDKAL1, CDKL5, CSRP1, SRSF6, CWC15, FRAS1, VMA12, MYH2, PAX8, VGLL4, MZB1, TVP23C, GSTM2, ITPKB, RTN3, TNRC6C, PTBP1,
GBA2, NEURL4, ECM1, SLC19A1, IGHM, HIF1AN, USP11, ZCCHC24, CENPE, GARS1, ELOA, AAGAB, HECTD4, EPPK1, ZC3H15, FBXL19, ABRAXAS2, MAFF, UBQLN3, UBXN7, DDR1, SEC61A1, VRK2, FUBP1, GPALPP1,
RAVER2, CXCR4, ECSIT, CCT4, CLOCK, ROCK1, COX19, GAP43, NDUFS2, ZNF800, MIB1, PLS3, PSMD11, HTRA1, CNBP, SERBP1, DDX23, TYR, H2AC21, LAMA3, IFT27, PUM2, CYB5A, NME2, TCEA3,
ANKHD1, GMFB, MSH3, IQSEC2, LRRC14, RBM14, THOP1, ACO1, DDX19A, NBR1, WDR44, LRBA, RPS29, GBA1, CYFIP2, SCD, HOXD9, LY75, PARP12, RHOA, EP400P1, ELP6, POLR3H, SLC16A3, RAB3A,
COG5, STRAP, MYORG, DMXL2, CLK1, POP7, FBXO11, GLG1, HBP1, SV2A, ICAM1, SCEL, RBIS, GNAS, GIT1, YTHDF2, CENPK, TMX4, FAM168A, UTP25, ITM2B, GLCE, SCRIB, ATXN7, STAU1,
GORASP2, PRDM2, LCP2, STC2, TTC3, CDAN1, RCSD1, SLC43A3, DNASE2, HPS6, MED7, CLCN3, VPS36, GNA13, H1-2, SEPTIN6, IGF2BP3, FANCD2, BCCIP, C1RL, CUL5, ZNF496, FAAP100, ATP5F1D, SKIC8,
TMEM147, FIZ1, SDHA, MSL2, SASH3, CORO7, RAB2A, ANAPC10, RPL7L1, MRTO4, TPM4, SEPTIN11, DHX16, ACACA, MSANTD4, RCOR1, RTCB, TMEM51, ARHGAP25, SORT1, POLR3K, GSTK1, PPP1CC, PSMA1, ASB9,
RTF2, F11R, PRMT6, CCAR1, KARS1, HYPK, ECH1, GMPR2, NOMO1, DIPK2A, EFNA5, DVL3, USP9X, FUBP3, CHDH, PLTP, MTBP, FLI1, DOLK, APOOL, CORO1A, CDC20, ARHGEF10, CD14, XPOT,
ERICH5, POGK, ATG16L1, TRMT1L, RNF138, LSM6, TRO, BTBD1, RBM42, MRPL28, MRPS12, PPIF, GLMP, SF3B3, RNF187, MVK, ZC3H14, BTK, DCAF5, ESRP1, HLA-E, MTHFD1L, PRDM15, BAZ2B, KNSTRN,
UBXN6, PRKACB, LZTS3, AGRN, ZNF106, PRPSAP2, RPL22, LLGL2, FAHD1, DNTTIP2, PDPK1, C19orf53, CLDND1, SDHB, SP4, KDM6A, SNRPA, CDK8, BRCA1, ANP32B, TEAD2, MYDGF, SLC38A5, ZFP91, AP3S2,
DMD, SRPK1, EXOSC4, PIP4K2C, PEX19, TRMT2A, CXXC5, NDUFB6, IDE, EVC2, RRP15, PARP2, ATP6V1E1, DIS3L, TXNRD2, ARID4A, NCBP2, PASK, RBM12, RFX1, MIS18BP1, PGGT1B, KANSL1, NDUFA12, EHD1,
IMPDH2, CHCHD2, DDX49, ARID5B, MED11, DYNC1I1, SNX14, FAM117A, GZF1, GLRX, TUBB1, ATP5ME, NUCKS1, HAUS6, SEL1L, C18ORF21, CCDC43, RPL28, POLR2L, KRT2, BRWD1, SH3PXD2A, SLC35E1, PUM1, NCDN,
SEPSECS, CD99L2, OPA1, EPN1, CDK11B, TUBB2A, CXXC1, FAM120A, RPL36, CEBPA, STMN4, DAAM1, NSL1, AEBP2, ITGA3, CMPK1, MTHFD1, POLR1G, TAMM41, CDK12, MGAT2, TAOK1, CENPH
